Organism: Homo sapiens
Source: Enrichr library Rummagene signatures
Set type: gene sets mined from supplementary tables of open-access papers
Resource: https://rummagene.com/

Labelled up (205):
ADGRL1 ADGRL2 ADH1A ADH1B ADH1C ADNP AFF3 AMMECR1L AMOTL2 ANKRD12 ANKRD28 APAF1 ARHGAP19 ARHGAP20 ASXL2 ATP1A1 ATP6V0E2 CACNA1C CASP9 CDC25B CDH13 CDK15 CDK6 CEP162 CEP83
CHD9 CMIP CPEB4 CSNK1G1 CTBP2 CTSA CYB5R3 DAAM1 DBNDD2 DGKH DHX57 DLG1 DMAC2 DMRTA2 DNAJA4 DTNB DYRK1A EDA EDNRB EHBP1 EIF2B4 EIF6 ERCC6 FAM107B FAM111A
FAM20B FGD4 FHL1 FTO GIGYF2 GOLGB1 GPATCH11 GRAMD1B GRIA3 GSE1 GSTM1 GSTM5 GSTT1 HDAC6 HDAC7 HDGF HPS5 HSD3B7 ICE2 IL34 INSIG1 IQCE ISG20L2 ITGB5 JAK1
JMJD1C KAT6B KCNAB2 KLF7 KYNU LGALS8 LIFR LRRC8D LTBP4 LYRM1 MATCAP1 MEIS3 MEIS3P1 MEIS3P2 MGAT1 MGAT5 MICU1 MNDA MRTFB MTHFD1L MTMR1 N4BP2 NFASC NFAT5 NFATC4
NFIX NFKB1 NPR3 NR3C1 NRCAM NRDC NRF1 NRP1 NRXN3 NSD1 NT5C2 NUP98 OGA OSBP2 PAM PAX3 PBRM1 PCDHGB8P PCID2 PDE3A PEX1 PEX2 PHACTR1 PHACTR4 PHTF1
PI4KB PIK3R3 PLA2G6 PLD3 POSTN PPAN PPAN-P2RY11 PPFIBP2 PPP2R5C PRKAG2 PRKAR1A PUM2 PYHIN1 RASL12 RGS14 RHOT2 RPL17 RPS6KA1 RPS6KC1 RREB1 SANBR SCRN1 SEPTIN9 SGO2 SLC12A8
SLC8A1 SLX1A SLX1B SMARCA4 SNX14 SPIDR SSH2 STAG2 STAT6 SUGCT SULT1A1 SULT1A2 SULT1A3 SULT1A4 SUN1 SYNE2 SZT2 TAB2 TASOR2 TBC1D14 TBC1D5 TBL1XR1 TCF7L2 TFPI TGFBR3
TLR4 TNFSF13B TOM1L2 TPM1 TRAF1 TRIP12 TRPS1 TSC2 TSPAN11 UBN1 UBP1 ULK3 USP53 VOPP1 VPS13A WASHC2A WASHC2C WNT16 WTAP XRCC3 YAP1 ZDBF2 ZDHHC4 ZKSCAN8 ZNF142
ZNF219 ZNF286A ZNF286B ZNF532 ZNF655

Set: PMC8856651-elife-66646-supp2.xlsx-Sheet1-Table S2 A List Of The 100 Most Up-Regulated DE Genes And 100 Most Down-Regulated DE Genes
Study: PMC8856651
